# krt23

Organism: Homo sapiens
Source: Harmonizome dataset GeneRIF Biological Term Annotations
Set type: biological term
Association: gene-biological term associations from literature-supported statements describing functions of genes
Measurement: association by literature curation

keratin 23, type I. The protein encoded by this gene is a member of the keratin family. The keratins are intermediate filament proteins responsible for the structural integrity of epithelial cells and are subdivided into cytokeratins and hair keratins. The type I cytokeratins consist of acidic proteins which are arranged in pairs of heterotypic keratin chains. The type I cytokeratin genes are clustered in a region of chromosome 17q12-q21. Alternative splicing results in multiple transcript variants. [provided by RefSeq, Sep 2013] (NCBI Entrez Gene Database, 25984)

Genes (3):
KRT23 SMAD4 YWHAE
